Organism: Homo sapiens
Source: Harmonizome dataset GO Molecular Function Annotations 2023
Set type: molecular function
Association: gene-molecular function associations from curated gene annotations
Measurement: association by literature curation

Genes (89):
ABI1 AFAP1L2 AGAP2 AKT1 ALS2 CAB39 CAB39L CALM1 CALM2 CALM3 CD24 CD36 CD40LG CDK5R1 CDKN1A DAB2IP DAXX DBF4 DBF4B DDX3X DUSP19 EGFR EPO ERBB3 ERCC6
ETAA1 ETFA FAM20A GAS6 GCN1 GDF2 GHRL GPRC5A GPRC5B GPRC5C GPRC5D GRM5 IGF2 IL6ST IQGAP1 IRGM KAT5 LTF MAP2K1 MAP2K2 MAP3K12 MAP3K13 MAP3K20 MARK2 MLST8
MOB1A MOB1B MOB2 MOB3A MOB3B MOB3C MT3 NCKAP1L NEK9 NOD2 NRG1 PAK2 PARP16 PARP6 PARP8 PDE8A PRKAG2 RGCC RICTOR RPLP1 RPTOR SH2D1A SPDYA SPRY2 STING1
STK11 STK3 STK4 STRADA STRADB TAB2 TAOK1 TAOK2 TCL1A TCL1B TRAF6 UXT WNK1 WNT11

Set: protein kinase activator activity
Increases the activity of a protein kinase, an enzyme which phosphorylates a protein. (Gene Ontology, GO_0030295)
Link: http://amigo.geneontology.org/amigo/term/GO:0030295
